NONHSAG053421
Homo sapiens, miEAA, NPInter mature

microRNAs (18):
hsa-miR-1271-3p, hsa-miR-135b-5p, hsa-miR-146a-3p, hsa-miR-146b-5p, hsa-miR-149-3p, hsa-miR-182-3p, hsa-miR-18a-3p, hsa-miR-18b-5p, hsa-miR-296-3p, hsa-miR-3064-3p, hsa-miR-452-3p, hsa-miR-4676-3p, hsa-miR-4735-5p, hsa-miR-613, hsa-miR-6504-3p, hsa-miR-7153-5p, hsa-miR-892c-3p, hsa-miR-96-5p
